# regulation of ribosomal protein gene transcription by RNA polymerase II

Organism: Candidozyma auris
Source: Gene Ontology annotations
Aspect: biological process
Evidence codes: IEA electronic annotation

Any process that modulates the frequency, rate or extent of the synthesis of RNA from ribosomal protein genes mediated by RNA polymerase II.

Genes annotated directly (2):
- B9J08_002127: acts upstream of or within, IEA
- B9J08_000062: acts upstream of or within, IEA

Identifier: GO:0060962
Synonyms: regulation of ribosomal protein gene transcription from RNA polymerase II promoter
Parent terms: is a regulation of transcription by RNA polymerase II
